Organism: Drosophila melanogaster
Source: Gene Ontology annotations
Aspect: cellular component
Evidence codes: IEA electronic annotation

Genes annotated directly (1):
- f (forked): located in, IEA

Further genes annotated to more specific terms (2):
CG5921, dysc

GO term: stereocilium
An actin-based protrusion from the apical surface of auditory and vestibular hair cells and of neuromast cells. These protrusions are supported by a bundle of cross-linked actin filaments (an actin cable), oriented such that the plus (barbed) ends are at the tip of the protrusion, capped by a tip complex which bridges to the plasma. Bundles of stereocilia act as mechanosensory organelles.
Identifier: GO:0032420
Parent terms: is a neuron projection; is a actin-based cell projection; part of stereocilium bundle
Child terms with annotated genes: stereocilium tip (2)
